Organism: Caenorhabditis elegans
Source: Alliance of Genome Resources disease annotations
Evidence codes: IEA electronic annotation

Associated genes (2):
- epi-1 (Laminin-like protein epi-1): implicated via orthology, IEA based on Lama3 (Mmu)
- lam-2 (Laminin-like protein lam-2): implicated via orthology, IEA based on Lamc2 (Mmu)

Disease: junctional epidermolysis bullosa non-Herlitz type
A junctional epidermolysis bullosa characterized by skin and mucosal blistering, nail dystrophy or nail absence and enamel hypoplasia and that has material basis in homozygous or compound heterozygous mutation in several genes including COL17A1, ITGB4 and the 3 genes that encode the subunits of laminin-5: LAMA3, LAMB3, and LAMC2. The non-Herlitz type is less severe than the related Herlitz type of junctional epidermolysis bullosa.
Identifier: DOID:0060738
Synonyms: epidermolysis bullosa junctionalis, Disentis type; epidermolysis bullosa junctionalis, non-Herlitz type; epidermolysis bullosa junctionalis, severe nonlethal; generalized junctional epidermolysis bullosa, non-Herlitz type; JEB-nH gen; JEN-nH
Parent terms: is a autosomal recessive disease; is a junctional epidermolysis bullosa
